Gene list: BL8931 (SRPK1)
Species: Homo sapiens
Database: Harmonizome dataset NURSA Protein Complexes
Set type: protein complex
Association: protein-protein complex associations by identification of protein in complex recovered using IP-MS
Measurement: protein complex by immuno-precipitation followed by mass spectrometry

Genes (106):
RPL11, PCBP1, TFCP2, TCOF1, G3BP1, COIL, NPM1, TOP2A, XXYLT1, DHX9, RBM23, MAP4K4, NOLC1, GTF3C3, GTF3C5, NDUFS7, SRPK1, PRPF3, RPL13A, EXOSC9, KIF14, HSPA1B, RPL15, YWHAE, DDX17,
HSPA5, LARS1, DDX5, DNAJB11, HSP90AA1, HNRNPR, RPLP2, ACTG1, EXOSC3, RPS8, FLNA, TFCP2L1, RPL19, BANP, RPL21, HNRNPA2B1, ALYREF, HNRNPU, NUCLEOLIN, TUBB2A, GTF3C4, SNRPA1, HNRNPK, RBM39, MKI67,
YWHAG, ALMS1, MYH9, UBA52, RPL18A, RPL7A, RPS4X, EXOSC5, HNRNPA1, BMAL1, HSPA2, RPLP0, NACA, MSL2, CBR1, PUF60, RPS3A, CCHCR1, RPL8, TRMT1L, UBQLN1, TPST2, ILF3, DIDO1, UBP1,
STRBP, RPL7, PGM3, MAD1L1, DDX3Y, NAT10, RPL10, RPS4Y1, HSPB1, EXOSC2, HSPA6, RPL10A, RIPK2, HSP90AB1, GTF2IRD2B, GTF2I, RPS3, DFFA, RPL13, G3BP2, HSPA8, DDX21, RPL14, RPL24, TOP2B,
PCBP2, RFC2, TUBA1C, RPL18, MTREX, LMNA
